Organism: Sus scrofa
Source: Gene Ontology annotations
Aspect: biological process
Evidence codes: IEA electronic annotation

Genes annotated directly (3):
- MAPK13 (mitogen-activated protein kinase 13): involved in, IEA
- JUN (Jun proto-oncogene, AP-1 transcription factor subunit): involved in, IEA
- ATF2 (activating transcription factor 2): involved in, IEA

GO term: cellular response to anisomycin
Any process that results in a change in state or activity of a cell (in terms of movement, secretion, enzyme production, gene expression, etc.) as a result of an anisomycin stimulus.
Identifier: GO:0072740
Parent terms: is a response to anisomycin
